Organism: Homo sapiens
Source: GTRD 20.06 (part 10 of 16)
Method: at least one ChIP-seq meta-cluster of the factor in the promoter, -1000 to +100 bp from the transcription start site

Bound genes, continued:
MTARC2, CXCL12, TRBV7-1, HYCC1, MIR1185-2, SLCO4C1, ENSG00000259707, LILRA5, ENSG00000256098, SLC25A6P6, PRSS33, RN7SL812P, AC090791.1, PRPSAP1, PRRC1, ENSG00000250325, H1-8, ENSG00000271498, MTCO1P58, RN7SL274P, PRKX, ENSG00000256950, PTPN18, BARX1-DT, LOC124905013,
AC006947.1, FOXA3, CHEK1, ENSG00000242602, CRTAC1, NOS2, CCDC74B, SPAG4, TVP23B, OPCML, C1orf167, MIR640, TATDN3, HNF1B, ENSG00000283356, ATP6V1E2, AC068790.6, ENSG00000242735, EIF3E, MIR4665, DPYSL5, AC106028.3, AC008825.1, RNA5SP454, TRPC4AP,
ADAM17, RPS27AP18, CEP350, ENSG00000227854, MED6, AC007923.4, ENSG00000235316, RNU6-237P, DHODH, SNORD27, AC104758.5, UQCRC1, ENSG00000227925, NFKB1, AC019130.1, SOWAHC, LMOD3, RNLS, LEP, POT1, AC021439.1, ENSG00000235610, TMEM11, FRMD1, CDKN2A,
LOC100421787, PPY, AC093833.1, LINC02610, AC009812.3, ZNF493, JAM3, AL359771.1, AC090510.3, MPP2, AC122710.2, ENSG00000277066, CYB5R2, TTC23L-AS1, CREBRF, RN7SKP92, ZFP69B, IKBKE, MRPL14, SEC14L6, WTAPP1, TFAP2E, TMUB1, HNRNPA3P9, FAM204A,
AC004083.1, ENSG00000257221, ENSG00000259115, ENSG00000201010, CLCNKA, OR9Q1, MYL9, ENSG00000255147, ENSG00000270808, AC005823.2, ENSG00000254336, RNU6-451P, AL122125.1, HSP90B3P, PGAP2, UBXN4, H2BC4, FAM107B, SEPTIN7-DT, LOC124906196, LOC124901355, AL355578.1, SS18L1, ENSG00000232202, AL512357.1,
ENSG00000224563, ZNF576, RIMS3, AC117944.1, UBE2Z, MIR5694, TFPT, HIKESHIP2, ENSG00000278638, AC104393.1, UBL7-DT, ENSG00000279931, FRRS1, AC136475.7, F9, AC064836.3, ENSG00000279613, FAM239C, ELN, TET3, AC113391.2, HACL1, TYW5, DPH6, LINC01940,
AC012358.3, DCST2, BSDC1, ENSG00000214869, AC147067.1, TTLL7, AC021549.1, AC008494.2, NOP2, MIR519E, LINC02353, EEPD1, AC116337.3, VARS2, CST6, JSRP1, AC092941.2, RNFT1-DT, ENSG00000263958, ENSG00000260688, LOC100420430, LOC105373757, ZP2, SPTBN4, ENSG00000254914,
ENSG00000261416, ENSG00000278957, RNA5SP221, TMEM220, SRCIN1, CYP2T3P, ENSG00000248050, ZNF603P, MIR6749, CD200, RNY1P1, ZMYM3, RPL34P5, ENSG00000237945, OGFOD1, TDP1, NDUFS5, ENSG00000260874, RAET1L, AP006295.1, SMIM10L2A, PGAM2, HTRA1, BTBD6, BCS1L,
WDR4, AL031687.1, AC006460.1, SMCO4, SEPHS1, RNU1-155P, PF4, ENSG00000243027, TSSK4, SNORD32B, ENSG00000218189, SLC35A2, LOC100420801, TRIM9, CDC42SE2, RNU2-34P, RNU6-1242P, BANK1, KIAA1143, ANKRD36BP2, COL2A1, ENSG00000257622, MATN4, RNA5S11, LINC01797,
SPTSSA, ITIH4, KIAA1328, HNRNPL, RPL27A, RNU6-857P, ENSG00000256902, ZNF17, ATP2B1, BPIFB1, ENSG00000281969, MYZAP, ENSG00000217416, PRH1-PRR4, OTP, HLCS, RBMX, ENSG00000233275, RNU6-343P, SMIM9, LINC02912, ELK4, ENSG00000225053, ENSG00000259144, OR51A9P,
SLC41A3, ENSG00000262990, RPS24P12, ENSG00000248458, AMMECR1L, SLC5A8, ENSG00000259132, SFTPD, ENSG00000257723, MIR5702, RPL17-C18orf32, ENO1P1, AC087289.2, ENSG00000263300, ENSG00000261353, KTI12, SLC38A11, ENSG00000232542, ENSG00000228799, CADM3, ENSG00000214283, LINC01891, EAPP, ENSG00000274730, TAP2,
ENSG00000280177, NDUFA9P1, RTN4, ZNF783, ENSG00000267642, C20orf203, LINC01944, TTC21A, AL135786.2, RN7SL496P, SYT3, SCGB1C2, DEFA11P, ENSG00000261281, LOC124906346, AC073343.2, EML4-AS1, ENSG00000228998, RPL32P22, AP5Z1, YBX2, AC134043.2, THUMPD3-AS1, AL731563.2, AP006623.1,
LOC124906551, RAMP2, CD99L2, MIR5682, RNU6-789P, AC009654.1, ENSG00000269646, SMURF2, MTHFD2P1, ENSG00000213393, AL136295.2, ENSG00000255330, VPS26BP1, ENSG00000280419, CD6, RNU6-784P, RN7SL368P, PGAM1P1, OR4F13P, CRISPLD2, UBN2, NEK5, CHCHD2P1, EIF4BP8, AL158196.1,
CD68, IRX5, LSM5, LOC124900443, CCNA1, NRSN2-AS1, LRRC55, ENSG00000232220, RPL13, ENSG00000241690, CASTOR1, NDUFB9, FEM1AP3, PHACTR4, POLR2I, HEATR3, IL24, COA3, PLAC9, ENSG00000269547, C1orf159, RNU6-742P, RNF222, EOLA2, DOCK3,
AF131215.2, AC007216.2, AP001160.4, MTND4LP11, NUBP2, ENSG00000229273, CHCHD2, TEKT1, AC103703.1, USP7, CABP5, ENSG00000278966, LINC01395, ICA1, RN7SL619P, INTS12, SIRT6, ENSG00000219926, OGFR-AS1, C1GALT1C1L, BRME1, HSD17B10, MESP2, PCK1, SLC22A11,
GTF2A1-AS1, LOC102724479, ILF3, MT-ND6, AC020922.3, ABTB3, SNRPB2, LOC124902108, RN7SKP97, DCXR, AC097372.1, ENSG00000236763, ENSG00000228247, MGAT5, ENSG00000259371, MAN2A1, RN7SL596P, EEF1E1, MSH2, ENSG00000213434, RPS26P45, ESRP1, ENSG00000279811, TMIGD2, ENSG00000258739,
PCDHGB3, ENSG00000256720, TNFSF18, PLEKHH3, MRPL58, ZMYND15, AC097724.1, TRPC6P7, RNU6-1290P, ZNRF2, ENGASE, LEMD3, FAM174A-DT, NT5M, ENSG00000277831, PCF11, CHAMP1, PCDH8, FBLN2, SPRY2, CNIH1, CYB561A3, WWC2, H2BW2, NDUFA3,
MIR3127, AC021242.3, RNU4-13P, RLN3, PRKD3, TRAV18, ZNF614, FAM181A-AS1, LINC02345, RABEP2, ENSG00000175604, CD8A, ENSG00000281348, ENSG00000259490, SUGT1P3, ROCK2, PDE4C, GSPT1, XIAPP1, ENSG00000235924, LINC01443, FIBP, ATP5MF-PTCD1, IKZF5, LINC00570,
ENSG00000268364, KIF25, ENSG00000278592, FUT2, COA6-AS1, AL627171.1, LOC124900188, LOC124900363, ADCY10P1, SRP9, TRAPPC4, PFDN4P1, RNU6-1273P, ZNF225-AS1, ZNF268, ISYNA1P1, WDR24, AC012557.2, ENSG00000278665, KIAA0040, DOC2A, SUGP1, TRAPPC3, FBN2, ENSG00000236477,
MIR6779, RN7SL225P, SNORA48, DET1, CSNK2A3, ADCY10, ENSG00000279809, ENSG00000229511, RNU6-698P, FAM229A, SLC4A11, AL121672.1, ENSG00000231988, ENSG00000258897, AC084125.1, ENSG00000228485, MED7, ANK1, ENSG00000276087, LOC124904701, OR5M2P, SIAH2, KCTD2, RNU6-593P, PTGDS,
FOXD1, PIP4P2, LINC02579, SMIM47, DENR, COL22A1, ENSG00000179967, UPK1A, AC079075.1, ENSG00000261575, ENSG00000231878, LINC01732, AC099343.2, TEX54, MAP4K1-AS1, RPGR, TPMT, EMILIN2, LAMA4, FHOD1, SLC46A2, MTO1, USP28, OSBPL8, MIR30B,
ANKRD13C, AC026355.2, ENSG00000280352, DPF2, ENSG00000159712, ENSG00000270504, LINC01342, ENSG00000259140, ENSG00000280216, SLC52A1, FNDC3A, TGM3, AC027763.2, SLF2, AC017015.2, ENSG00000250243, MICA-AS1, AP001062.1, SNORA25, ENSG00000233058, ACE, ENSG00000255188, ENSG00000224273, MED28, LINC01356,
ENSG00000278324, ENSG00000220614, AL672277.1, RNU1-151P, TNFSF13, PSMB6, ENSG00000279248, ENSG00000240652, AC010680.4, ZRSR2, INKA2-AS1, PPP1R16B, LNCHR1, KRT85, STX5, ENSG00000258529, EPHA4, ENSG00000226412, ZBTB37, FUT3, ENSG00000242850, CRACR2A, ENSG00000273763, AL022724.2, FAM78A,
AC005160.1, IFFO1, TRAPPC6A, PITX1-AS1, C1QTNF3, ENSG00000274798, SEPTIN9, LOC100289230, SERPINF1, KPNA6, AC008080.3, RTL9, ENSG00000234685, ENSG00000266575, MIR4736, RPL22, GRM7, PRAP1, SLC39A4, CR382287.2, RPL21, ATP1A4, LINC00452, C22orf46P, CDKL1,
NIBAN3, ENSG00000237423, PTPN11, ENSG00000274915, PAK1, AL391097.1, ENSG00000249372, MTND3P25, PTPN23, LIMS1, POFUT2, PDE2A-AS1, CPAP, FAM25A, ENSG00000214330, CLTCL1, ALOX5, MT1X, ZNF780B, AC012065.4, TCTN2, ENSG00000268575, ENSG00000251003, KDM3A, GPC1-AS1,
RN7SL416P, CDK17, ENSG00000237980, CYP4A43P, IL36RN, DYNLL2-DT, CD200R1L, AC007513.1, CCNI, CTSO, ENSG00000258956, DIS3L-AS1, ENSG00000251458, ZNF280D, KAZALD1-DT, TIMP3, TRAV30, MIR4422HG, EIF2AK3-DT, LOC127814295, ENSG00000267174, ENSG00000254061, HMGA1, EFCAB11, NRAS,
KALRN, SULT1C4, NCAPG2, ENSG00000220748, ENSG00000224771, DNAJB6P4, ENSG00000279469, AF233439.2, MTND4P22, RPL7P60, SLC35F6, GABRG1, AFMID, AC002401.1, AL049539.1, LOC124900564, ENSG00000250790, LOC101927344, LINC00853, PEX39, RNU6-380P, AL031775.1, AC005225.2, RPS3AP10, EFHC1,
FAH, SP5, LOC100289479, AL354824.1, ENSG00000235379, GEN1, BX890604.1, LOC124904687, OGDH, MMP12P1, TIFAB-AS1, UBE2Q2P1, GUCY1A2, RPS18P13, MFN2, ENSG00000243915, DYRK1A, MIR373, ENSG00000220758, C1orf162, CHLSN, ENSG00000280381, MFSD1, ENSG00000283430, HDHD3,
BTK, MKNK2, ZFYVE16, FAXC, CNOT3, ENSG00000278954, AC021087.4, ICAM1, STX1B, ZNF567, SEC14L3, BAZ1B, ENSG00000263154, ENSG00000250538, CHCHD10, SPHK2, ENSG00000254941, HOXD9, ENSG00000271402, ATXN7L3B, GSR, TRIM2, MIR600HG, STK38, ENSG00000223476,
AMZ1, RNU6-32P, MTMR8, ENSG00000203709, TPSG1, ENSG00000280400, RN7SKP196, AC091185.1, SPPL2A, MSL2, ENSG00000262636, KARS1P2, DLEC1P1, FAM157D, ENSG00000235361, TIGD5, MTCO3P2, OXGR1, OR2A5, ENSG00000222386, NCOR1, ENSG00000280220, DEMA1, AP000944.1, MECR,
CKAP5, ADA2, CD300C, LOC101929538, PIBF1, COX6CP18, ENSG00000234261, RNA5SP409, ATP5F1E, RNU2-14P, UQCC1, GSTO2, NDUFB2P1, ITGB8, H4C1, ZNF618, MIR422A, LOXHD1, ENSG00000250611, AC100774.1, AC117373.1, SLC25A42, NUTF2P6, MIR6763, CLEC2L,
PREPL, RN7SL615P, RPL7P6, RNU1-56P, ENSG00000254949, FBLIM1, ENSG00000228589, VAMP8, C1QTNF7, AC105265.4, CCER1, RNU6-544P, PCBP2, MIR6794, ENSG00000254272, TP53BP1, LINC02749, AL137779.1, PVT1, TAF7, TFR2, ENSG00000249965, RPSAP31, LRRC26, ST8SIA5,
AC008738.2, ENSG00000225216, TMEM179, RPS26P46, PIAS3, ELSPBP1, SENP5, RN7SKP130, TRAPPC11, AC005606.2, RNU6-35P, RNU6-913P, AL008723.2, LOC101927253, GTF2IP9, SPEN, HLA-F-AS1, SCARNA20, AC078882.1, ENSG00000260714, AP001972.4, RLN2, ENSG00000253385, ENSG00000279366, RPL37P21,
ENSG00000251586, RPS8P9, MTND5P42, LOC124904544, GRK5-AS1, ENSG00000277112, CCDC141, AC005856.1, ASPSCR1, UGT2A3P7, SLC40A1, ENSG00000237301, MED15P3, NDUFA11, WASF1, AL162742.1, ACVR2A, CCNYL7, AL008635.1, TMEM186, EFCAB10, DIMT1, KLHL40, AP003123.1, AC007463.1,
SETD6, SLC22A16, CCDC8, SEL1L2, ENSG00000228404, NCLN, LOC100419806, AL445190.1, KRT24, DLST, SNORD114-5, LOC100129554, AL450426.1, CCK, RNU6-946P, MIR4728, ENSG00000279121, YRDC, LNCOG, AC068620.2, ENSG00000241202, CSPG4P13, SLCO6A1, AC023511.1, EYA1,
GNMT, ENSG00000232174, LINC01812, LOC105369329, AC011939.2, ENSG00000258325, NRAL, ENSG00000283618, LINC02104, NBEAP2, ENSG00000253633, ZFPM1-AS1, ZNF114, ZIC5, RPS2P33, UBTF, PRMT9, MIR4504, THAP7, LOC124900520, NDUFA6-DT, RNA5SP82, ENSG00000254722, ENSG00000236172, TTLL6,
TEX13A, SCAND3, ARHGEF4-AS1, ENSG00000250828, FZD9, ADGRD2, MAPKAPK2, ADGRG2, GPATCH4, ENSG00000232594, RNF39, LOC100419293, ZCCHC24, MIR6761, AC129807.1, GFI1, ENSG00000255471, ENSG00000240777, TMEM138, LPGAT1, MIR4718, ENSG00000225513, AC104506.1, ENSG00000225642, FLJ13224,
RGS4, MIR3169, ENSG00000199883, EDC4, ENSG00000271576, ENSG00000188985, AC012313.9, SPRR1B, XKR4-AS1, LOC101928782, MIR5003, ENSG00000229498, GOLT1B, TMSB15A, ENSG00000259242, IFNL1, ENSG00000237074, RN7SKP83, ENSG00000223282, ENSG00000235121, CASC11, MIR7843, ENSG00000219314, ZNF850, METTL2A,
MIB1, AC004053.1, SEC61G, AC015802.3, SLC7A5, LOLI1, STAU2, FHIP1B, LINC03017, LOC284788, KRTAP4-5, RERG, PDE6H, ENSG00000276620, SLC30A6, USP49, CCNK, RPL31P7, AC097641.2, ENSG00000231905, ENSG00000279374, TLE1, IGHD4-11, TMEM185A, RTEL1P1,
LINC01162, ENSG00000279069, VKORC1L1, TEX261, BCRP3, KCNG3, ENSG00000236420, NCK1, SNORD100, HDGF, AL050402.1, PPP1R7, ENSG00000278830, GDPGP1, FIGNL2-DT, WDHD1, ENSG00000279283, MIR6782, TM6SF1, ENSG00000232081, ENSG00000232118, ENSG00000258159, ENSG00000254957, MRPL11, ENSG00000256582,
AC027801.3, ENSG00000234457, HIST2H2AA4, AC104667.1, B4GALT4-AS1, PSMD14, ARID5A, TRIM64FP, ALOX12, ANAPC10, RNU1-5P, ENSG00000236636, ENSG00000253257, AC048341.2, MCM6, SPATC1L, ITGB5, ENSG00000257576, TUBA3GP, IFNA21, UQCRFS1, RPSAP63, FBXO16, POU5F1P3, AL162253.1,
LINC00642, TOMM34, ENSG00000225221, LINC00601, ENSG00000280054, ENSG00000280129, AGAP1-IT1, RNF167, ZNF575, DPEP3, ENSG00000237227, HMGN2, AC009852.1, ENSG00000229831, GBA1, RMDN1, EMX2OS, FYB2, MT-TR, CSP2, AC034206.1, AC104135.1, STAMBP, LMNB1, LINC02029,
ZFP36L2, SNORD114-15, AL445490.1, ENSG00000237053, DCAF8-DT, RPL17P18, LAMP3, LINC00908, ENSG00000267692, EIF4E, FAM89A, FZD3, MYH11, TAS2R20, ENSG00000268797, ABCG1, BNIPL, AKR1B1P1, C1orf50, DNPEP-AS1, AC068789.1, AC074050.2, ACHE, AP003717.1, LINC02412,
ENSG00000262772, BCL2L11, AC068985.1, VTI1B, ENSG00000281311, LTBP2, SNORD66, PLEKHM1P1, TPSB2, LOC105375358, ENSG00000213735, DRAP1, ADAMTSL5, LINC00324, LOC124900351, LOC100129422, POU2AF3, ENSG00000255063, SCARNA1, MNX1, ENSG00000241255, SUMO2, ENSG00000175730, ENSG00000237557, USP38-DT,
CAB39, ALG1, PDC, RANBP9, GALNT8, LETMD1, ENSG00000280270, NFE2L2, LOC124904152, GRP, ENSG00000235811, OSCP1, LINC03033, ZNF185, ENSG00000179082, ENSG00000258017, ENSG00000261608, NPTN, ENSG00000275395, ENSG00000255390, PPP6C, PDE4D-AS1, TMC8, SNHG28, PTPN21,
CDH3-AS1, ANKRD13C-DT, GLS, SNX3, ZNF33B, AC010542.5, LINC02280, AFG1L, EIF3F, PLSCR3, MAML1, HPAT5, PHACTR2P1, SLC22A17, POFUT1, PIGH, ENSG00000237939, RN7SL824P, AC092994.1, GLRA3, ENSG00000262560, DLGAP1, SNORD33, GDPD2, COG8,
AC115989.1, AC087362.2, ENSG00000251142, SH3BGR, ENSG00000214888, PHF12, ENSG00000259053, ENSG00000261702, AC006372.2, ENSG00000236473, FBXL7, PLGRKT, SERPINA9, ADCYAP1R1, ZNF76, ANKRD30B, EXO5, RHEBL1, AL451105.2, USP51, MIR4701, LINC01585, UBC, LOC107984010, DDX24,
ZNF766, LINC01192, ENSG00000264189, ARRDC1-AS1, IL18R1, CENPCP1, ENSG00000262619, MIR3188, AC092336.1, USP21, ENSG00000266155, ENSG00000279976, LINC01134, ENSG00000196741, ENSG00000280219, PCBP2P4, MAP10, LOC101927914, MFF-DT, ACTR6P1, LRIT3, ENSG00000214900, AC020743.1, LINC01823, SAP30L,
PTP4A3, INVS, PPIAP20, DUTP3, SNORD97, PFDN4, ENSG00000235238, AC013727.1, RNU6-312P, MIR4674, RNU7-179P, LOC101928952, ADAM5, ENAHP1, NADSYN1, ENSG00000253196, AC243547.2, ENSG00000279387, TIPE3, ENSG00000270249, RARRES2, LINC01925, ENSG00000261045, MIR4477B, RN7SL784P,
ATP6V0E2, ENSG00000271361, CHILL1, ENSG00000213711, ENSG00000265428, ANKRD55-AS1, CRY1, MIR7850, TLR5, GOLPH3L, AC092794.2, CRPP1, GATAD2A, SLC22A6, SLC25A43, QTRT1, ENSG00000282358, GML, SERPINA11, UBTFL10, ENSG00000233109, AC025038.1, ARMH2, LOC124900536, ENSG00000278400,
NDUFB6, ENSG00000279135, ENSG00000260865, ENSG00000250666, METTL25B, BNIP3P15, TMEM200A, AC073641.1, PCDH20, S100A12, ENSG00000224071, DPP10, HOXC13, ENSG00000281896, ENSG00000238061, SINHCAF, GAPVD1, RPL26P31, ENSG00000228044, CLK3, ZNF415, LINC01770, ENSG00000246448, AC022150.3, IRX1,
PARP11-AS1, RNU2-12P, NEB, ARFRP1, MSMP, UBE2V1P4, RRS1-DT, ENSG00000261239, SLC27A1, CD34, ZFPM1, LINC02754, ENSG00000280154, RPS6P8, ZDHHC4, AC006435.3, NDUFB4P1, MTND5P17, FAM86HP, RPL17P41, SNHG3, RPS20P6, LINC03110, EPHA7, LINC01820,
SRGAP1, RIN1, PIK3IP1, CD164, C3orf18, ENSG00000230832, YKT6, RNU6-399P, ADAM23, RPL31P21, ENSG00000226570, ENSG00000263312, TTC9-DT, TMEM105, LINC00373, RGS12, KBTBD6, ENSG00000270781, SUMO2P14, LOC124902827, PLEC, GPD1, MIR3934, RER1, MIR5787,
NSUN2, ENSG00000270713, LINC03146, RNA5SP452, EDRF1-DT, TUSC2, HOXC13-AS, RPL23AP15, EML3, ENSG00000256951, AL451067.1, OR2S2, DOCK10, TRBV20OR9-2, SNORD74B, HIF1AP1, AP001625.1, LIF, RNA5SP133, ENSG00000250441, OR13G1, SNORD115-40, AL137798.1, LINC01484, ENSG00000260233,
ENSG00000279084, MED8, MIR548AI, SKP1P5, STX7, LOC124900457, RNU4-63P, ZNF503-AS1, ZCCHC17, DNAAF5, AC008738.6, TRBV5-5, TMEM74, TOX-DT, ENSG00000279433, KLHL33, PARN, TTC22, RNU6-874P, ENSG00000257531, ENSG00000241067, CFAP95-DT, PEA15, SNORD114-13, ENSG00000228158,
ENSG00000276538, ENSG00000267471, LOC100130714, CTNNBL1, STOM, AL354707.1, RNU4-1, PREX2, ITGBL1, ENSG00000261645, TMEM158, MIR649, RAE1, WASF3, ENSG00000227087, IGHD4-17, LOC392266, AC091946.2, ZKSCAN7P1, RAB3GAP1, AC078778.1, HRK, KRT18P38, ENSG00000226036, CCDC174,
RNU6-1277P, CYGB, AC004233.1, KBTBD6-DT, SRGAP2B, AC008264.2, ENSG00000276859, AF127577.2, ENSG00000251298, HSH2D, MCM2, ENSG00000229468, AC123912.4, M6PR, AC019254.1, EXOSC5, ENSG00000237263, CHD5, ENSG00000124224, RN7SL845P, MEIOSIN, IL34, PEA15-AS1, MYO1E, MIR4799,
DISP3, ENSG00000185168, DAPK3, VCF2, ENSG00000231741, AC010761.5, RNU6-661P, CCDC117, LINC01876, ENSG00000251485, EVA1CP5, DMAC1, AC108721.1, ENSG00000233975, GDAP1L1, CAPN1, ENSG00000240375, SNHG15, UBE2J1, SEC61A1, NOP53, ENSG00000266969, RNA5SP85, RPS20P31, BNIP3P1,
RNU4-79P, EIF2S2, SEPTIN3, MIR6499, MXD1, ENSG00000282502, TP53TG1, C1orf56, MTRF1L, NCOA5LP, NOP58, SLC17A5, ABLIM3, BCKDHA, NKG7, LRRC4C, LOC105375224, ENSG00000228335, SOD2, ENSG00000232098, AC148477.2, RN7SKP157, EPS15, PDPR2P, FGF7,
ENSG00000281126, PLIN2, IGLV1-51, MYCL-AS1, LOC100506937, ICAM3, RYR1, CRHBP, TRPC7-AS2, GSTO3P, RAD51AP1, ADIPOR2, AC233702.7, ENSG00000145979, TRIM65, ENO1-AS1, SCARNA9, LGALS7B, KIF3B, HMGB1P23, AC011511.3, PTBP2, ENSG00000257998, ZSCAN18, HLA-B,
RTRAF, PAWRP1, PARP1, GCM1, TAAR6, SLC5A3, IL18BP, ENSG00000236616, ENSG00000270702, SCP2D1, ENSG00000248305, TRAC, ADGRG6, RN7SL146P, KIF5C, AC018761.3, MST1, ZFY, AP1S3, DHRS3, CLCA4, MIR4474, RIPOR3, BIRC3, SNCA,
ENSG00000251614, DHRS2, AC092803.1, PSTK, INTS2, LOC124900409, ENSG00000248503, ENSG00000250986, ENSG00000225413, TMEM271, LOC124900380, SLC16A8, BMX, PSPC1P2, SLC7A5P1, VPS13B-DT, DSEL, TRIB1, HLMR1, ENSG00000223679, AC135507.1, CABP2, CRYGD, PNLDC1, ENSG00000232235,
TMEM95, AIG1P1, AC005280.1, AC132938.1, SGK2, SGF29, NOP53-AS1, KRTCAP2, EMX1, AC004908.2, ERICH3, CLINT1, CEP126, AC032019.1, AC009127.1, GNGT1, LOC101929408, AC034229.4, HFM1, CDKN3, SEC22A, PSCA, TRMT61B, PSMB11, AC068580.1,
ZNF436-AS1, CD1C, CARTPT, DYNLRB1, TLE2, EIF3EP4, PRODHLP, ENSG00000274934, ENSG00000262703, ENSG00000254034, S100A7A, CCT6P1, ENSG00000248127, ENSG00000246627, LINC01656, GPHA2, AC108102.1, KRT19P1, ENSG00000229704, LOC101928295, RNU6-793P, IGBP1C, ENSG00000237701, SAP30BP, ST13P4,
PSAPL1, GP9, AP003119.3, NOP14, MEG3, AC024267.6, IKZF4, ENSG00000261485, FAM27C, AC138811.1, ENSG00000255780, MEOX1, SGCA, RNU6-1337P, MAP2K5-DT, RNU6-1130P, ENSG00000157306, FYCO1, ENSG00000277672, AL359711.2, ENSG00000213453, GDPD5, FBXO15, ENSG00000279300, LOC100533631,
CRYBB2P1, RNU6-118P, FABP5, ATXN7L1, EIF4EBP3, LINC01960, CMTM1, LOC729654, SORT1, HHIP, ERMARD, ENSG00000279251, AC097478.3, KIAA1549L, OGFR, MMRN1, SNORD7, MAF1, SLC6A17, PPP1R18, LY6G5C, MIR331, DPH6-DT, PCDH19, ENSG00000261226,
SUPT3H, ENSG00000224416, ARFGAP1, TRBV6-4, RNU6-110P, RPL17P39, NTRK2, ENSG00000225136, OSCAR, AC127459.1, RNU6-493P, PPP1R15B, UBE2I-AS1, RNASEH1P2, NEUROD6, CDR2-DT, ENSG00000279281, NECTIN1-AS1, RN7SL299P, CCNA2, SLC35D4, NR1I2, RPPH1, KLF17P2, TRIM26,
SAMD8, RNU4-41P, ENSG00000230084, CHCHD7, ENSG00000262730, RPS10P3, INS-IGF2, LINC00705, LINC01572, DOCK5, ENSG00000267640, ENSG00000269693, FAM222A-AS1, LOC105371240, ENSG00000271414, MYPOP, ENSG00000233155, PMAIP1, ABCB6, SNRNP70, ENSG00000257912, ENSG00000267398, ENSG00000270859, BASP1-AS1, C1QB,
C10orf143, TIGD1, ENHO, SH3RF3, SLC37A2, ESR1, ENSG00000213160, MIR6797, ENSG00000242828, ENSG00000279048, MIR518E, AL358933.1, QRFPR, MIR4508, CLN5, ENSG00000219284, SNX8, TSC22D3, OTOA, TTBK2, KRTAP5-7, RNU1-74P, TTLL2, PYURF, INSL4,
ST8SIA2, PDZD11, FUT1, ENSG00000214581, MIS18BP1, CRYZL2P-SEC16B, CTRL, CA1, AC135050.4, TRBV7-5, ENSG00000242111, LOC100129844, ENSG00000270098, IGHV3-76, CNBP, NGF-AS1, AL034550.1, LOC100418961, LINC01133, ZBTB39, ARL1, RAP2B, PPP1R42, KLHL36, ENSG00000270477,
MIB2, AC104211.3, ENSG00000271149, ENSG00000261848, STARD7, ENSG00000244560, RNU6-232P, CHADL, ASXL2, TMEM100, MICU3, RPS2P54, COL11A2P1, HIRA, ENSG00000279963, ENSG00000250387, SCAF8, HAUS2, ENSG00000280744, AL160313.1, ENSG00000272078, AL355472.3, MIR874, RHCG, LOC107985659,
ENSG00000240759, TRAV34, ZGPAT, TIMM9, PRKRIP1, ZDHHC15, CCNQ, TRIM44, AC111182.1, AC008588.1, ATP6V1G1P5, ENSG00000255899, NUDT19P4, ARHGAP26, SRPX2, LINC01044, RN7SL801P, UBAC1, ENSG00000249215, PWAR6, LINC01089, ENSG00000226284, FAM86B1, ENSG00000273004, RNA5SP175,
TREM2, NOD2, AC012322.1, AC006042.4, RPL7AP12, TMEM120B, OLFM3, PAFAH1B2P2, SFXN4P1, ENSG00000283635, ENSG00000260170, SNORD11, NPB, PPP1R1AP1, ENSG00000253617, LOC124900235, ATP6V1D, ASH2L, ENSG00000236375, LINC01391, KIRREL1, MIR383, NPIPB2, ADORA1, AL359880.1,
POU5F1P4, CELA3A, ENSG00000242041, CDK9, MYBL1, LOC283038, ENSG00000259051, AL035701.1, LINC00485, POLM, TH, RNA5SP200, CLSPN, ENSG00000257994, AC020891.1, ENSG00000226952, RBMXL2, LOC100422300, P3H1, ENSG00000236857, PRIMA1, LINC00904, TPRG1L, HS2ST1, AC239804.1,
AKR7A3, FBH1, LSINCT5, ZNF558, ENSG00000279653, AC018731.1, ENSG00000279045, HHATL, AC002456.1, TMEM129, VTRNA1-1, ECE1-AS1, AC068880.2, KCNAB1, RPEP1, GNG12-AS1, RPL26, BZW2, ZNF674, AC138512.1, ENSG00000231100, RNU4-34P, PRKCQ, FEZF1, DPH3,
AC016383.1, ENSG00000228050, RPL13AP17, TRBV11-3, ENSG00000229747, ZFHX3, RNU11-6P, ZNF630, RNA5SP531, ENSG00000224039, ENSG00000226553, ENSG00000200832, AC026108.1, RN7SL846P, AC011468.3, BAIAP2L1, ENSG00000268560, NEDD9, RBM42, FCRL4, CDH6, PAQR9-AS1, ENSG00000224861, ARMC9, MSRB1,
NOX3, AP005131.3, LOC124900410, TUBB2A, ENSG00000239602, LAPTM5, KRT81, ALDH1A3-AS1, AC005332.1, FOXF2, LINC01359, ENSG00000234354, C2orf42, ATP1B3, SPACA1, LPAR4, ENSG00000255442, LINC01429, EMC3, RBKS, ENSG00000256343, AL157884.2, MIR4757, AC020594.1, TUBA3D,
AC051649.1, ZNF692-DT, RN7SL691P, PALM2, CALR3, LOC100130268, CLPTM1L, HSF1, ENSG00000273249, TMEM147, IMMP1L, ZNF619, SCIN, AL589642.2, AL133215.1, CALM1, AC089999.1, H2BC13, AP003419.2, VN1R106P, ENSG00000178654, AC087893.2, RNU2-42P, RGPD4, ELF4,
ENSG00000255921, WDFY1, CNPY2, TMIGD3, VMA22, AC017071.1, MAP3K9, UBOX5, LINC01724, ENSG00000268823, ENSG00000272081, TCN2, AC108025.1, ENSG00000186184, STK11IP, NCKAP5, SOS2, DANCR, ENSG00000260914, SPACA9, FBXL19, COX7BP4, AC063977.6, RGS14, RNU6-664P,
AC244250.1, AC044849.1, ANKDD1B, AC004492.1, FUT8, BGLAP, ENSG00000233387, AC025031.4, SUGP2, LOC101928401, ENSG00000227509, COA5, RPL19, GP1BB, MIR643, ZNF475, SPCS3, MIR378A, LOC124900406, HDIP1, OR7E23P, ZNF408, ENSG00000199975, ENSG00000279602, ENSG00000259475,
AC068385.1, RYR3, ENSG00000213170, AC074286.1, LALBA, AZIN2, KLHDC8B, C20orf204, PPP2R5E, ENSG00000279815, CRYGN, ENSG00000259854, MIR4727, LINC00685, GET1, LOC124902824, CD69, TEAD3, CRAT, ENSG00000279877, RGS11, ENSG00000233045, KLC3, OR10J2P, AC063976.1,
RPL13P, AC062037.2, ENSG00000257021, RNF6, MAP1LC3A, LOC105379224, IDH3B, BAD, AASDHPPT, SNORA37, PDXP, VWA3B, UTS2, OSTCP2, PTN, SLC16A12-AS1, ENSG00000273269, SDR42E1, BTBD18, ENSG00000259130, AF287957.1, DHRS4-AS1, RPS3, ENSG00000259498, ENSG00000265815,
CCT4, AC021134.1, RNU6-653P, TM9SF2, AL133243.2, RNASEH2C, CHST8, CISD1, TMPO-AS1, FAM151B-DT, B4GALNT2, AC055811.3, TBC1D1, AL392023.1, AFF1, TRMT9B, MNX1-AS2, AC091849.2, AC106872.5, MTPN, PPP3R2, ENSG00000243498, KAZN-AS1, ENSG00000230353, SLC9A9,
LOC100420119, MIR5192, DZIP1, ENSG00000275613, AP001970.1, LINC00850, CIRBP-AS1, USP45, AC124283.3, TPD52L3, RPS24P5, RNY3P11, CASP6, AC138761.1, RPS13P6, RNU1-64P, RNU6-775P, ENSG00000278941, CATSPER3, ENSG00000236292, ENSG00000213295, LOC100422614, RPL37P20, H4C4, ENSG00000184188,
AL137224.1, MIR933, ENSG00000248238, FMR1-AS1, FASTKD5, TMEM123-DT, SPO11, CORIN, KRTAP19-8, ENSG00000272523, GAPDHP49, ENG, UFL1, ZNF638, RNU6-278P, MIR1284, NGRN, AC027514.1, ENSG00000271666, CSK, RNU6-64P, NEDD8, COG1, RPL5, ENSG00000283201,
AC110800.1, ENSG00000225123, CDKN2AIP, ANTKMT, NOL9, EXOG, OSGIN1, AACS, CFP, RN7SL263P, ENSG00000258411, ENSG00000213731, HIF1A, SELENOOLP, THAP10, FAM24B, IRF2, AC020928.2, NFIA, MIR7156, OR7E47P, AC027031.1, CASC20, ENSG00000271430, UNC13B,
GID8, GPA33, SOCS4, AL157392.5, PCDHB17P, IL40, TMEM239, C18orf63, IRF3, AC245884.1, RNA5SP40, DTX1, S1PR5, ENSG00000202249, RPL34P27, UBE2E3, ENSG00000254104, KRT18P20, AC008735.1, KATNA1, RNA5SP216, ENSG00000229626, LINC00303, VWA3A, ENSG00000245526,
SBSPON, ENSG00000259709, MCTP1, MED25, TMPRSS6, LOXL4, AC245060.2, LINC02963, ANKRD55, RPSAP74, MMP25, SLC25A27, LOC105379030, ENSG00000231655, SLC67A2, ZFAND6, AC020551.1, ULK2, MIR183, ENSG00000224680, ADSL, ACTN1, ENSG00000279001, WWOX, GNL2,
ENSG00000261761, ENSG00000267629, TRIM67, ECI2-DT, AC073896.4, PCDH7, RNU7-54P, ENSG00000250546, AC007879.3, BTN1A1, NT5DC2, ADAMTS9-AS2, DLGAP2, CCL1, HMGB3P6, AL591926.5, LSM10, FAM181B, ENSG00000270811, MT-TN, ENSG00000256664, ERCC8, MSANTD2, ENSG00000240107, AL158211.4,
RNU6-27P, PARK7, ELOBP2, DUTP6, RNU4-27P, ENSG00000280152, RN7SKP134, LINC02133, ZFC3H1, LOC105370169, IGLL1, RNU6-1114P, SLC15A2, LAPTM4B, ENSG00000259393, ENSG00000225905, ZC3H7B, ENSG00000251011, AC005726.5, RCAN2, ENSG00000232979, EIF4E2P1, SIGLEC5, GBGT1, ENSG00000254131,
ENSG00000271196, ENSG00000226972, ENSG00000229400, ENSG00000280368, UCA1, ENSG00000250238, ENSG00000267611, AC091173.1, C10orf55, MYO9B, MIR4288, ADI1, SIX3-AS1, GABRB3, ULK1, AC008088.1, ENSG00000248375, CEACAMP1, ADPRS, AFG2B, LINC00929, GK2, MRPL20-AS1, AL135934.1, AC040169.3,
RN7SL854P, ENSG00000236504, LCA5, HES2, ENSG00000259546, ZNF835, RCC2P4, AC078909.2, DNASE1L2, ENSG00000235674, MED1, RNA5SP72, ENSG00000259409, LOC105370947, FAM217A, LINC01251, AP001469.1, SCARF2, ACSS2, GRAMD2B, ENSG00000181227, AC003043.1, ENSG00000216835, STIM2, ENSG00000281657,
ENSG00000234999, SHISAL2A, ENSG00000278206, AP000547.3, EMILIN1, CCDC144CP, SMIM10L2B, RNU6-647P, KCNA6-AS1, SLC25A34, ZFTRAF1, AC106799.1, COL3A1, AJ003147.2, ACY1, CLCN3, BRPF3, ENSG00000253468, AC104417.2, SNORA80C, ENSG00000260479, ERO1A, MIR7849, AC026471.5, ENSG00000270244,
IQSEC1, ENSG00000259685, FAM86EP, AL844908.1, PIP5K1C, ENSG00000267500, AGR2, TTLL8, LINC02432, MIR188, SETBP1, ENSG00000253702, SZT2, ENSG00000278876, RBMX2, ENSG00000254527, ENSG00000270024, ENSG00000278951, LMF1-AS1, ENSG00000240535, ANO10, AL121992.3, TFE3, ENSG00000238018, TEKT4,
RBM15-AS1, LINC02286, C2orf48, ENSG00000275646, ENSG00000283233, MAU2, FUS, ENSG00000237669, PRP4K, ANAPC16, TMEM80, AL133368.2, TFG, RPL13AP20, ENSG00000272741, ENSG00000260742, TMEM219, RNU6-238P, STK16, RPL7AP22, AC073359.2, RRP12, KLHL1, R3HDM2-DT, AC103691.2,
KRT17P3, TAF1D, VRTN, LOC391092, MIR3180-5, ENSG00000188223, RNU6-847P, P3H2-AS1, LINC00973, TPR, LINC00652, SLC30A4, LRRC8B, AP003068.1, ENSG00000279619, AC025754.1, ALG1L9P, RNU1-104P, LINC01514, HEMK2, ENSG00000241318, ENSG00000283653, AC011442.1, EFEMP1, ENSG00000249330,
JAML, LYSMD4, NDUFAF2, ENSG00000259059, TRBD1, RPL7L1P8, PLEKHG7, LINC00552, RIGI, DOCK9, RNU2-71P, TUBB8P7, PSMA4, NFKB2, ENSG00000260285, CD1D, PXT1, ENSG00000233576, RFX3, ENSG00000215448, C21orf91, ENSG00000223908, ENSG00000236932, KRTAP4-1, PRKG1,
RNA5SP293, CYP2U1, SQOR, DHX57, ENSG00000236352, AC022188.1, AC139491.3, OR5B10P, CYP24A1, DCAF6, ZNF724, MIR4733, ENSG00000275312, WRAP73, PREX1, PPP4R4, LINC03065, ENSG00000218233, ZFAND2B, AC079790.1, FBXL12, ENSG00000279504, PATL1-DT, SNORD43, SNORD70B

Factor: FOXA2 (forkhead box A2)
